Congenital Disorder of Glycosylation with Defective Fucosylation 1
Rattus norvegicus, Rat Genome Database disease ontology annotations

Identifier: DOID:9003434
Synonyms: CDGF1; FUT8-RELATED CONDITION
Parent terms: is a Congenital Disorder of Glycosylation with Defective Fucosylation
Evidence codes: ISO sequence orthology

Genes annotated directly (1):
- Fut8 (fucosyltransferase 8): ISO from OMIM; ISO from ClinVar PMID:24033266
